Organism: Dictyostelium discoideum
Source: Gene Ontology annotations
Aspect: biological process
Evidence codes: IBA biological aspect of ancestor; IEA electronic annotation; ISS sequence or structural similarity

Genes annotated directly (2):
- proS (proline-tRNA ligase): involved in, IEA; IBA
- mproS (proline-tRNA ligase): acts upstream of or within, ISS | involved in, IEA; IBA

GO term: prolyl-tRNA aminoacylation
The process of coupling proline to prolyl-tRNA, catalyzed by prolyl-tRNA synthetase. The prolyl-tRNA synthetase is a class-II synthetase. The activated amino acid is transferred to the 3'-OH group of a methionine-accetping tRNA.
Identifier: GO:0006433
Parent terms: is a tRNA aminoacylation for protein translation
